Organism: Mus musculus (genes given as human orthologs)
Source: Harmonizome dataset MPO Gene-Phenotype Associations
Set type: phenotype
Association: gene-phenotype associations from phenotyping studies of knockout mice
Measurement: association by various assays depending on phenotype

Genes (19):
ACVRL1, AMOT, ANTXR2, CDSN, CYP2E1, G6PD, KRIT1, MLST8, NCOA6, PARVA, PDLIM7, PNPLA6, RECK, RUNX1, SYK, TCF7L1, TIE1, TSC2, VCL

Gene set: dilated vasculature
stretched or widened aperture of the luminal space of the network of tubes that carries blood through the body (Mammalian Phenotype Ontology, MP_0004938)
Link: http://www.informatics.jax.org/searches/Phat.cgi?id=MP:0004938
